Gene set: MIPEP
Species: Homo sapiens
Database: Enrichr library BioPlex 2017
Set type: proteins that physically interact with the named protein or belong to its complex
Resource: http://bioplex.hms.harvard.edu/

Genes (17):
- ADPGK (ADP dependent glucokinase)
- CDC42SE1 (CDC42 small effector 1)
- DCTN1 (dynactin subunit 1)
- DEFA6 (defensin alpha 6)
- EXOC3L2 (exocyst complex component 3 like 2)
- FOXRED2 (FAD dependent oxidoreductase domain containing 2)
- FOXS1 (forkhead box S1)
- GRPR (gastrin releasing peptide receptor)
- HSDL2 (hydroxysteroid dehydrogenase like 2)
- INA (internexin neuronal intermediate filament protein alpha)
- LOC554223
- MGME1 (mitochondrial genome maintenance exonuclease 1)
- MRM1 (mitochondrial rRNA methyltransferase 1)
- SPINK2 (serine peptidase inhibitor Kazal type 2)
- TMEM70 (transmembrane protein 70)
- TRIM43 (tripartite motif containing 43)
- WDTC1 (WD and tetratricopeptide repeats 1)
